Organism: Homo sapiens
Source: Harmonizome dataset DisGeNET Gene-Phenotype Associations
Set type: phenotype
Association: gene-phenotype associations curated from genetic association studies
Measurement: genetic association by data aggregation from genome-wide association and other genetic association studies

Genes (10):
GABRB3, NECTIN1, CACNA1H, IRF6, MSX1, TP63, GABRA1, GABRG2, JRK, SLC2A1

Set: Low Self-Esteem
Link: https://www.disgenet.org/browser/0/1/0/C0679136
